Cleft palate with cleft lip
Homo sapiens, DisGeNET, all sources

UMLS: C0158646
Class: Congenital Abnormality

Score 0.3 or more (9):
- IRF6 (interferon regulatory factor 6)
- MSX1 (msh homeobox 1)
- TP63 (tumor protein p63)
- NECTIN1 (nectin cell adhesion molecule 1)
- CDH1 (cadherin 1)
- BMP4 (bone morphogenetic protein 4)
- DLG1 (discs large MAGUK scaffold protein 1)
- DLX4 (distal-less homeobox 4)
- ARHGAP29 (Rho GTPase activating protein 29)

Score 0.1 to 0.3 (6):
CALML3, TERT, TGFA, CSRP3, COTL1, CLPTM1L

Score below 0.1, mostly text-mined (104):
MTHFR, PHF8, RPE65, UVRAG, CKAP4, TGFB3, SUMO1, PART1, CHD7, FGFR1, PTCH1, TIMP2, NAT1, NAT2, BHMT, BMP2, CBS, MMP3, MTR, WNT9B, MAFB, TBX22, SF3B2, ABCA4, AFP,
AGRP, ARSD, BCL3, CALM1, CALM2, CALM3, KRIT1, CDH2, CLPTM1, DCN, DEFB1, DLX1, DMD, STOM, FGF2, FGF3, FGF8, FGF9, FGF10, FGFR2, FOXE1, FLG, FN1, GABRB3, GNRHR,
HTC2, MID1, MMP1, MMP13, MTHFD1, MTRR, MYH9, NHLH1, NME1, NME2, PAX3, PAX7, PCNA, RAD51C, RARA, RYK, SLC19A1, SPARC, SPINK1, SPP1, TGFB1, TPM1, WNT3, WNT5A, IFT88,
SYNJ2, ARTN, KLF4, SNAP91, SAE1, POMT1, VAX1, GTPBP4, BHMT2, PGAP2, ACSS2, RIC1, SHTN1, GRHL3, TINAGL1, CAMKMT, ADAMTS20, WNT10A, DNAJC5, NECTIN4, RAB34, KISS1R, WNT3A, KLF17, CPO,
B3GLCT, PRSS35, MIR494, LOC102724560
